# MP_DELAYED_CIRCADIAN_BEHAVIOR_PHASE

Organism: Mus musculus
Source: MSigDB 2026.2.Mm, Mammalian Phenotype Ontology

decrease in the phase relationship between a temporal synchronizing event (such as light cycle) and a behavioral phase reference point of an animal (such as activity onset)

Members (11):
Adcyap1r1, Bhlhe40, Bhlhe41, Bmal1, Crx, Fbxl3, Naglu, Ngb, Per2, Phlpp1, Usp2

Exact source: MP:0020475
